Term: renal medulla (part 1 of 2)
Species: Sus scrofa
Database: TISSUES (Jensen lab), experiments channel; confidence from 1 to 5
Description: The inner section of the kidney.
Identifier: BTO:0001167
Parent terms: part of kidney
Aspect: BrendaTissueOBO

Genes annotated directly: confidence 0, Array (3382):
A0A286ZHX0_PIG A0A286ZW56_PIG A0A287AP59_PIG A0A287ATV8_PIG A0A287AW63_PIG A0A287B4H3_PIG A0A287B6P1_PIG A0A287B8J8_PIG A0A287BQ31_PIG A0A5G2QE41_PIG A0A5G2QGQ9_PIG A0A5G2QIM0_PIG A0A5G2QK97_PIG A0A5G2QKY7_PIG A0A5G2QQM5_PIG A0A5G2QSM7_PIG A0A5G2QXZ6_PIG A0A5G2QZ01_PIG A0A5G2QZE0_PIG A0A5G2R0J5_PIG A0A5G2R0P8_PIG A0A5G2R693_PIG A0A5G2R6Z1_PIG A0A5G2R9S5_PIG A0A5G2RBJ3_PIG
A0A5G2RFA1_PIG A0A5G2RGZ8_PIG A1BG AAAS AASDHPPT AATF ABCA3 ABCA7 ABCB5 ABCB6 ABCB9 ABCC1 ABCC10 ABCC3 ABCF1 ABCF2 ABCG1 ABCG5 ABCG8 ABHD10 ABHD11 ABHD14A ABHD17C ABHD18 ABHD4
ABITRAM ABL1 ABRACL ABTB1 ABTB3 ACAA1 ACACB ACAD10 ACAT2 ACBD6 ACKR1 ACKR5 ACOT6 ACOT8 ACOX3 ACOXL ACP3 ACP6 ACSM3 ACSM5 ACTR6 ACVRL1 ACYP1 ADAM11 ADAM15
ADAM8 ADAMTS12 ADAMTS2 ADAMTS20 ADAMTS3 ADAMTSL1 ADAMTSL4 ADAP1 ADAP2 ADAT1 ADAT2 ADCK1 ADCK5 ADCY1 ADD2 ADGRB2 ADGRB3 ADGRD1 ADGRG5 ADGRG7 ADI1 ADNP2 ADORA1 ADORA2A ADORA3
ADPGK ADPRH ADPRM ADPRS ADRA1B ADRA2A ADRA2B ADRB1 ADSS2 AEN AFG2B AGAP2 AGAP3 AGBL5 AGMO AGT AGTPBP1 AGTR2 AGTRAP AHSG AK1 AK5 AK8 AKAP7 AKIRIN2
AKT1S1 AKT2 ALAS2 ALDH16A1 ALDH1A1 ALDH1L2 ALG14 ALKBH2 ALKBH4 ALKBH6 ALKBH8 ALOX5 ALOX5AP AMBP AMDHD2 AMELX AMER1 AMN AMOTL2 ANAPC11 ANAPC15 ANGEL2 ANK1 ANKH ANKMY2
ANKRD11 ANKRD22 ANKRD29 ANKRD33B ANKRD42 ANKRD6 ANKRD60 ANKS3 ANKS6 ANKZF1 ANLN ANO9 ANP32E ANTKMT ANXA1 ANXA8 AP1AR AP1G2 AP1S1 AP1S2 AP2A1 AP4B1 AP5M1 AP5S1 APBB1
APEH APEX2 APH1B APIP APLF APLP1 APOA1 APOBEC3B APOC3 APOM APPL2 APTX AQP5 AR ARAP2 ARHGAP15 ARHGAP18 ARHGAP23 ARHGAP25 ARHGAP30 ARHGAP36 ARHGAP39 ARHGAP4 ARHGAP45 ARHGDIB
ARHGEF1 ARHGEF10L ARHGEF11 ARHGEF15 ARHGEF16 ARHGEF25 ARHGEF26 ARHGEF28 ARHGEF40 ARHGEF5 ARHGEF7 ARID1B ARID3B ARID5A ARK2C ARL10 ARL2BP ARL4D ARMC7 ARPC3 ARRDC3 ARSJ ARSL ASAH2 ASAP3
ASB15 ASB8 ASCL4 ASF1A ASL ASNS ASNSD1 ASPHD2 ASPN ASXL1 ASXL3 ATAD2 ATF5 ATG12 ATG13 ATG14 ATG16L1 ATG2A ATG9B ATL1 ATL3 ATOH8 ATP1B2 ATP4B ATP5ME
ATP6V1F ATP6V1G2 ATP6V1G3 ATP8B2 ATP8B4 ATXN2L ATXN7L1 ATXN7L2 ATXN7L3 AURKA AURKB AVPI1 AXIN2 B3GLCT B3GNT5 B4GALNT1 B4GALNT2 B4GALT2 BACC1 BACH2 BAG1 BAG2 BAG4 BAIAP2 BAIAP2L1
BAMBI BANP BARD1 BAX BBLN BBS10 BBS12 BBS7 BCAM BCAS1 BCAS4 BCCIP BCDIN3D BCL10 BCL11A BCL3 BCL7A BCL7B BCOR BCORL1 BDKRB2 BET1 BEX1 BFSP1 BHLHA9
BICD1 BICD2 BICRA BID BIN3 BLMH BLOC1S1 BLOC1S5 BLOC1S6 BLTP2 BLTP3B BLVRA BMI1 BMP1 BMP5 BMP6 BMP7 BMPER BNIP1 BOD1 BOK BOLA1 BOLA3 BPIFA1 BRICD5
BRMS1L BRPF3 BSPRY BTBD17 BTBD19 BTBD8 BUD23 BZW2 C11orf1 C11orf80 C12H17orf75 C12orf10 C12orf49 C12orf65 C14orf119 C15H2orf69 C15orf39 C15orf48 C16orf58 C19orf12 C19orf54 C1D C1GALT1C1 C1H15orf61 C1orf112
C1orf115 C1orf131 C1orf53 C1QL3 C1QTNF7 C1RL C20orf27 C21orf62 C2CD2 C2CD2L C2CD3 C2orf72 C2orf73 C2orf88 C3 C3H2orf42 C3orf18 C3orf67 C4orf33 C4orf46 C5 C5H22orf23 C5orf34 C6H19orf33 C8orf34
C9 C9orf131 CA10 CA13 CA5B CA9 CACNA1D CACNA1E CACNA1I CACNB2 CACNB3 CADM2 CADM3 CADM4 CALCR CALHM2 CALY CAMK1 CAMK2N1 CAMKK1 CAMSAP1 CAMSAP2 CAMTA2 CAP2 CAPN3
CAPRIN1 CAPS2 CARD10 CARD19 CARM1 CARS2 CASP10 CASS4 CASZ1 CAV2 CAVIN4 CBLN4 CBX4 CBX8 CC2D1B CCAR2 CCDC102A CCDC107 CCDC12 CCDC120 CCDC125 CCDC137 CCDC15 CCDC170 CCDC191
CCDC24 CCDC28A CCDC30 CCDC59 CCDC61 CCDC69 CCDC71 CCDC74B CCDC88A CCDC9 CCHCR1 CCL17 CCL24 CCL4 CCM2 CCN5 CCNB1 CCNB1IP1 CCNB2 CCNJ CCNQ CCNYL1 CCR5 CCSAP CCT8L2
CD180 CD200 CD200R1 CD22 CD226 CD247 CD248 CD274 CD2BP2 CD3E CD40 CD40LG CD44 CD72 CD79A CD8A CD93 CDADC1 CDC123 CDC25A CDC34 CDC37L1 CDC40 CDC42EP4 CDCA7L
CDH18 CDH2 CDH22 CDH23 CDK1 CDK11 CDK2 CDK2AP1 CDK3 CDKN2C CDKN3 CDON CDPF1 CDR2L CEACAM16 CEBPA CECR2 CELA2 CELF1 CELSR3 CENPE CENPP CENPV CENPW CEP104
CEP126 CEP135 CEP170B CEP20 CEP57 CEP57L1 CEP76 CERS6 CERT1 CFAP20 CFAP58 CFAP65 CFAP96 CFP CFTR CGREF1 CHCHD10 CHCHD4 CHCHD5 CHD7 CHEK1 CHMP1A CHMP6 CHN1 CHODL
CHPF CHRD CHRDL2 CHRNA9 CHST12 CHST9 CIART CIB2 CIBAR1 CIDEA CIDEC CINP CISD3 CITED4 CIZ1 CKAP2 CLASRP CLC CLCF1 CLCN1 CLCN6 CLDN14 CLDN17 CLDN18 CLDN23
CLDN7 CLEC11A CLEC12A CLEC19A CLIC2 CLIP2 CLIP3 CLIP4 CLK3 CLMP CLN5 CLN8 CLPTM1L CLRN3 CLVS2 CLYBL CMAH CMTM7 CNIH3 CNKSR3 CNMD CNNM4 CNOT10 CNOT6 CNPY2
CNPY3 CNST CNTN1 CNTN3 CNTN5 CNTN6 CNTNAP1 CNTNAP5 COA4 COASY COG2 COL13A1 COL21A1 COL4A2 COL4A5 COL4A6 COL6A5 COL8A2 COL9A2 COLEC10 COLGALT2 COMMD2 COMMD3 COMMD8 COMTD1
COPS8 COPS9 COQ8A CORO1A CORO6 COX10 COX18 CPEB1 CPN1 CPOX CPSF2 CPSF4 CPT2 CPXM1 CRACD CRACR2A CRB2 CREB3L4 CRELD1 CRISPLD1 CRLS1 CRNN CRPPA CRTAC1 CRTC2
CRTC3 CRY1 CRYBB3 CRYGN CRYM CSF2 CSGALNACT1 CSK CSKMT CSMD1 CSNK1G2 CSPG4 CSRNP1 CTBS CTCFL CTDP1 CTF1 CTNNA2 CTNNBIP1 CTNNBL1 CTNND1 CTNND2 CTRB2 CTRL CTSO
CUEDC1 CUL4B CUL5 CUTC CX3CR1 CXCL9 CXCR4 CXorf21 CXorf38 CXXC5 CYB561D1 CYB5D2 CYB5R3 CYP11A1 CYP1A1 CYP21A1 CYP24A1 CYP27A1 CYP2J34 CYP2U1 CYP4B1 CYP4F52 CYP51A1 CYSRT1 CYTIP
DAB1 DAB2IP DALRD3 DAP3 DAPK1 DARS2 DAZAP1 DAZL DBF4 DBNDD1 DBNL DCAF10 DCAF13 DCBLD1 DCLK2 DCLRE1A DCLRE1B DCLRE1C DCP1B DCPS DCTN2 DCTN3 DCX DDN DDRGK1
DDX20 DDX23 DDX24 DDX31 DDX4 DDX42 DDX55 DEFB114 DENND11 DENND2B DENND2C DENND4B DENND5B DET1 DFFA DGAT1 DGKA DGKD DGKE DGKZ DGUOK DHCR7 DHRS1 DHRS4 DHX29
DHX30 DHX36 DHX58 DIAPH3 DIPK2A DIS3 DIS3L DIS3L2 DISP2 DISP3 DLEU7 DLGAP1 DLK2 DMAP1 DMPK DMRTA2 DMRTB1 DMTN DNAAF8 DNAH10 DNAH11 DNAH12 DNAH9 DNAJA3 DNAJB14
DNAJB3 DNAJC12 DNAJC15 DNAJC17 DNAJC2 DNAJC21 DNAJC22 DNAJC28 DNAJC6 DNAJC7 DNAJC9 DNAL1 DNALI1 DNASE1 DNASE1L3 DNHD1 DNPEP DNTTIP1 DOCK11 DOCK2 DOCK3 DOCK4 DOK1 DOK5 DOLK
DOLPP1 DOP1B DPF1 DPF2 DPF3 DPH6 DPM2 DPP10 DPP3 DPT DRAXIN DRC2 DRD2 DSE DSG1 DSTYK DTX3 DTX3L DUOX1 DUOX2 DUSP13B DUSP2 DUSP28 DUSP3 DUSP4
DVL1 DYM DYNC1I1 DYNLT3 DYRK1B DYRK3 DYSF DZIP1L DZIP3 E2F3 E2F6 EBP ECD ECHDC3 EDA EDAR EDDM3B EDEM2 EEF2K EEIG2 EFCAB11 EFL1 EFNA5 EFR3B EFS
EGFL6 EGFL7 EGLN2 EID1 EIF2AK1 EIF2AK3 EIF2B2 EIF2D EIF3D EIF3I EIF3M EIF4E2 EIF4ENIF1 ELAC1 ELAPOR2 ELAVL3 ELF4 ELL ELL2 ELMOD3 ELOVL1 ELOVL6 EMC1 EMC8 EMC9
EMID1 EMILIN1 EMILIN3 EML2 EML3 EML5 ENGASE ENHO ENOX2 ENTR1 ENTREP2 ENTREP3 EPG5 EPHA2 EPHB2 EPHB3 EPHB4 EPHX3 ERBB3 ERCC6 ERCC8 ERI2 ERICH1 ERICH3 ERN1
ESAM ESCO2-2 ESM1 ESPNL ESRP1 ESRRB ESS2 ETNPPL ETV1 ETV3 EVI5L EXD2 EXD3 EXO5 EXOC6 EXOG EXOSC1 EXOSC2 EXOSC4 EXTL2 EYA1 F12 F1RF63_PIG F1RI37_PIG F1RN91_PIG
F1RWE6_PIG F1RXJ3_PIG F1RXJ8_PIG F1RYH2_PIG F1S1H9_PIG F1S1S3_PIG F1S6W1_PIG F1S975_PIG F1SMF9_PIG F1SUX2_PIG F9 FAIM FAIM2 FAM114A1 FAM117A FAM117B FAM131C FAM133B FAM149B1 FAM169A FAM170B FAM171A2 FAM171B FAM177B FAM178B
FAM180A FAM193A FAM217B FAM221B FAM234A FAM234B FAM3A FAM43A FAM53C FAM76B FAM78A FAM89A FANCG FANCL FANCM FAP FAR2 FAS FASTKD1 FASTKD2 FASTKD3 FASTKD4 FAT2 FBLN2 FBXL18
FBXL6 FBXO25 FBXO39 FBXO4 FBXO42 FBXO48 FBXW8 FCGBP FCN1 FCRLA FCSK FDXACB1 FECH FEM1C FERMT1 FFAR4 FGD5 FGF10 FGF12 FGF8 FGFR3 FHAD1 FHIP2B FHL5 FIGLA
FILIP1 FITM1 FJX1 FKBP1B FKBP3 FLOT2 FLT3 FLVCR1 FLYWCH1 FMN2 FMO3 FNDC1 FNDC4 FOXA1 FOXD4 FOXE3 FOXF2 FOXI1 FOXI2 FOXJ1 FOXL1 FOXP2 FOXP3 FOXP4 FOXQ1
FRG1 FRK FRMD1 FRMD8 FRMPD2 FSCN1 FSD1L FST FTCD FTH1 FTSJ1 FUBP3 FUT1 FUT2 FUT9 FXN FXR2 FXYD3 FXYD5 FXYD7 FYB1 FZD10 G6PC3 GAA GABPB1
GABPB2 GABRB2 GABRG1 GADD45G GALK1 GALNT18 GALNT3 GALNT5 GALNT9 GALP GAN GAP43 GAREM1 GAREM2 GARIN5A GARS1 GAS2L3 GAS6 GAS7 GASK1A GATA2 GATA5 GATA6 GBP2 GCA
GCC1 GCKR GDAP1L1 GDF11 GDF9 GDPD2 GDPD5 GEM GEMIN2 GET1 GFAP GFRA2 GFRA4 GGA3 GGPS1 GGT5 GHRHR GIPC2 GIT1 GJB1 GJB7 GK5 GLA GLI1 GLI2
GLI4 GLIPR2 GLMN GLMP GLRB GLRX3 GLTPD2 GMPR GMPS GNAZ GNB1L GNG14 GNL1 GNLY GNPAT GNPDA2 GNRHR2 GOLGA5 GOLT1B GON4L GON7 GORAB GPAM GPATCH1 GPATCH4
GPC1 GPC6 GPD2 GPN1 GPR108 GPR158 GPR160 GPR173 GPR176 GPR37 GPR52 GPRIN1 GPSM3 GPT GPX2 GPX7 GPX8 GRAMD1A GRAMD2A GRAMD2B GRAMD4 GRAP2 GRB10 GRB7 GREB1L
GRHL2 GRHPR GRIA1 GRIK2 GRIK3 GRIK5 GRIN2A GRIN2C GRIP1 GRIPAP1 GRK5 GRK7 GRM7 GRP GSDMD GSE1 GSKIP GSPT2 GSS GSTM3 GSTO1 GSTZ1 GTF2H2C GTF2H3 GTF3A
GTF3C1 GTPBP2 GTPBP4 GUCY1A2 GUCY2D GUSB GXYLT2 GZMM H2AC1 HACD4 HACL1 HAMP HAND1 HAO1 HAPLN3 HAS1 HAS2 HAT1 HAUS7 HAVCR1 HAX1 HCLS1 HCRT HCRTR1 HEBP2
HECA HECTD4 HELQ HEMK1 HENMT1 HEPH HEXIM1 HEY2 HFM1 HGD HHIP HHIPL1 HID1 HINT3 HIPK4 HIRIP3 HIVEP1 HK3 HMBS HMCES HMGA2 HMGN3 HMGXB3 HMX1 HMX2
HMX3 HNF1A HNRNPLL HOMER2 HOXA3 HOXA4 HOXB2 HOXB4 HOXB5 HOXB6 HOXB8 HOXB9 HOXC13 HP HPS5 HPSE2 HR HRG HS3ST5 HS6ST3 HSD11B1 HSD11B1L HSD17B1 HSD17B2 HSD3B1
HSDL1 HSF1 HSF2 HSPB8 HSPBAP1 HTR2B HTRA3 HTT HYPK I3L7K4_PIG I3LA07_PIG I3LFU3_PIG I3LM43_PIG I3LN83_PIG I3LND9_PIG I3LQ36_PIG ICMT ID1 ID4 IER3 IFFO2 IFI35 IFIT1 IFNAR2 IFT43
IFT54 IFT56 IFT74 IFT80 IGF2BP1 IGF2BP3 IGFALS IGFBP6 IGSF1 IGSF8 IGSF9 IHH IKBIP IKBKB IKBKE IL10RA IL15 IL17RC IL17RD IL18BP IL18R1 IL1A IL1RAPL2 IL21R IL22RA1
IL25 IL2RG IL33 IL34 ILDR2 ILF3 ILKAP IMMP2L IMP3 IMP4 IMPA1 INF2 ING1 INHBA INIP INMT INO80E INPP5D INPP5J INS INSC INSYN2A INTS1 INTS13 INTS4
INTS5 IQSEC3 IQUB IRAK1BP1 IRF1 IRF2BP1 IRF6 IRGQ IRX3 ISCA2 ISG20L2 ISM1 ISM2 ISOC2 ITFG2 ITGA11 ITGA2B ITGA4 ITGAL ITGB1BP2 ITGB3 ITGB4 ITGBL1 ITIH4 ITK
ITPK1 ITPKC ITPR3 IVL JADE1 JADE3 JAG2 JAM2 JARID2 JMJD6 JPH2 JPH4 JPT1 K7GKB8_PIG K7GRN6_PIG KASH5 KAT2A KAT8 KATNAL2 KATNB1 KATNIP KBTBD7 KCNA3 KCNB1 KCNC3
KCND3 KCNE4 KCNE5 KCNG1 KCNG2 KCNG4 KCNH2 KCNIP1 KCNJ10 KCNJ11 KCNK17 KCNMA1 KCNMB1 KCNMB3 KCNN4 KCNQ4 KCNQ5 KCTD10 KCTD11 KCTD17 KCTD6 KCTD7 KDELR3 KDM1B KDM6B
KDM8 KHDRBS3 KHK KHNYN KIAA0040 KIAA0513 KIAA0586 KIAA0754 KIAA1143 KIAA1217 KIAA1328 KIAA1958 KIAA2012 KIF11 KIF12 KIF15 KIF1C KIF20B KIF24 KIF26B KIF27 KIF2C KIF3B KIF3C KIFC3
KLF1 KLF8 KLHDC4 KLHDC7A KLHDC7B KLHDC8A KLHDC9 KLHL1 KLHL20 KLHL3 KLHL32 KLHL35 KLHL4 KLHL41 KMT2B KMT2D KNDC1 KPTN KRIT1 KRT10 KRT15 KRT18 KRT25 KRT75 KRTCAP3
KSR1 KTI12 KYAT1 L1CAM L3MBTL2 L3MBTL3 LACTB LACTB2 LANCL1 LAPTM5 LARS2 LBP LCAT LCK LCMT2 LCN15 LCN2 LCN6 LCP2 LDB3 LDLRAD1 LDLRAD2 LDLRAD4 LEPROTL1 LETM1
LETM2 LGALS1 LGALS7 LGI1 LGI3 LGR4 LHCGR LHFPL1 LHFPL7 LHX2 LHX6 LHX8 LHX9 LIF LIG4 LIMK1 LIMS2 LIN37 LIN52 LIN54 LIN7A LIN7B LINGO1 LINS1 LIPE
LIPG LIPM LITAF LLPH LMBR1L LMLN LMNA LMNB2 LMTK1 LMX1B LNPEP LNPK LNX1 LOC100124654 LOC100152206 LOC100152566 LOC100152712 LOC100152873 LOC100153093 LOC100153094 LOC100153240 LOC100153360 LOC100153598 LOC100153719 LOC100153913
LOC100154323 LOC100154405 LOC100155138 LOC100156062 LOC100156119 LOC100156611 LOC100156664 LOC100157086 LOC100157508 LOC100157581 LOC100157785 LOC100157987 LOC100158011 LOC100158167 LOC100512174 LOC100512181 LOC100512549 LOC100512926 LOC100513362 LOC100513800 LOC100513863 LOC100513868 LOC100514009 LOC100514282 LOC100514671
LOC100514860 LOC100514986 LOC100515551 LOC100515784 LOC100516511 LOC100516631 LOC100516720 LOC100517649 LOC100517900 LOC100518052 LOC100518301 LOC100518330 LOC100519177 LOC100519473 LOC100519506 LOC100519710 LOC100520329 LOC100520992 LOC100521140 LOC100521877 LOC100522130 LOC100522263 LOC100523076 LOC100523079 LOC100523310
LOC100523624 LOC100524156 LOC100524388 LOC100524508 LOC100524737 LOC100524873 LOC100525729 LOC100620277 LOC100620339 LOC100620521 LOC100622424 LOC100623999 LOC100624086 LOC100624149 LOC100624226 LOC100625810 LOC100626318 LOC100627167 LOC100628183 LOC100736569 LOC100736710 LOC100736743 LOC100737060 LOC100737912 LOC100738739
LOC100739490 LOC102161654 LOC102164650 LOC102167001 LOC106506400 LOC110255172 LOC110255204 LOC110255232 LOC110258087 LOC110258642 LOC110258722 LOC110258855 LOC110258900 LOC110258939 LOC110259001 LOC110259265 LOC110260678 LOC396787 LONRF1 LONRF3 LOXL1 LOXL2 LOXL4 LPCAT2 LPIN1
LRATD1 LRIF1 LRP2BP LRP8 LRRC19 LRRC39 LRRC3C LRRC45 LRRC49 LRRC57 LRRC73 LRRC8C LRRCC1 LRRFIP2 LRRIQ1 LRRIQ3 LRRTM3 LRRTM4 LRSAM1 LRWD1 LSAMP LSM11 LSR LTBP2 LTBR
LTV1 LY75 LYN LYPD1 LYPLA2 LYSMD4 LYVE1 LYZ LZTR1 LZTS1 MACO1 MACROH2A2 MAD2L1 MAD2L2 MAFF MAFK MAGEB18 MAGI1 MAGI2 MAGOHB MAIP1 MAMDC4 MAN2A2 MAN2C1 MANBA
MANSC4 MAP1LC3A MAP2K5 MAP3K12 MAP3K20 MAP3K8 MAP3K9 MAP4K1 MAP7D1 MAP9 MAPK4 MARCHF8 MAST4 MASTL MATCAP2 MATN2 MBD1 MBD6 MBOAT7 MCAM MCF2 MCM3AP MCM4 MCRIP2 MCRS1
MCTP2 MCUR1 MDC1 MDFI MDFIC MDGA2 MDK ME1 ME2 MED10 MED15 MED24 MED25 MED27 MED8 MEGF11 MEGF8 MEIS3 MEOX1 MEOX2 MEPCE MESP1 METAP1D METTL1 METTL21A
METTL24 METTL25B METTL2A METTL5 MFAP2 MGAT2 MGAT3 MGAT4C MGME1 MGST2 MIB2 MICALL1 MICALL2 MID1IP1 MID2 MIDEAS MINDY3 MINDY4 MIPEP MIR100 MIR105-2 MIR124A-2 MIR1271 MIR1285 MIR133B
MIR152 MIR181B-2 MIR187 MIR196A-2 MIR205 MIR212 MIR218-1 MIR27A MIR30D MIR324 MIR34A MIR484 MIR504 MIR505 MIR652 MIR9-1 MIR95 MIR99A MIR99B MIRLET7A-1 MITD1 MKRN1 MKRN2 MLH1 MLH3
MLX MLXIPL MMAB MMD MMGT1 MMP1 MMP14 MMP23 MMP24 MMP9 MN1 MNMIP1 MNX1 MOB3C MOB4 MOCS1 MOCS2 MOK MON1A MOSPD3 MOV10 MPHOSPH8 MPLKIP MPZL2 MPZL3
MRAS MRM1 MRM3 MROH6 MRPL10 MRPL12 MRPL14 MRPL2 MRPL20 MRPL22 MRPL28 MRPL35 MRPL43 MRPL46 MRPS11 MRPS14 MRPS17 MRPS18A MRPS18B MRPS2 MRPS24 MRPS27 MRPS30 MRPS31 MRPS34
MRPS7 MRS2 MSANTD3-TMEFF1 MSH2 MSH5 MSI1 MSL1 MSMB MSR1 MSRB1 MSX1 MT1A MTAP MTCP1 MTERF2 MTFMT MTFP1 MTFR1 MTFR2 MTHFD1L MTHFD2 MTMR11 MTMR14 MTMR4 MTOR
MTRR MTX1 MVP MX2 MXD4 MYBBP1A MYBPC2 MYC MYCL MYCN MYH14 MYL1 MYO16 MYO18B MYO19 MYO1G MYO5B MYO7A MYO7B MYOZ2 MYPOP MYT1L MZT1 N4BP3 NAA30
NAA38 NACC1 NADK2 NAF1 NAGA NAGLU NAGPA NALF2 NANOG NANOS1 NAPB NARS2 NCAPD2 NCAPD3 NCCRP1 NCF1 NCKAP5 NCKIPSD NCLN NDOR1 NDP NDRG2 NDUFA1 NDUFA10 NDUFA3
NDUFA6 NDUFAF2 NDUFAF6 NDUFB1 NDUFB11 NDUFB5 NDUFS5 NDUFS7 NECAP2 NECTIN1 NECTIN2 NEDD4 NEDD8 NEFM NEIL1 NEIL3 NEK1 NEK11 NEK3 NEK6 NEK8 NELFA NELFB NEMP2 NEU1
NEURL1 NEURL1B NEURL4 NEXMIF NEXN NFATC2IP NFE2L3 NFKBIE NFRKB NGB NGDN NGFR NHLH2 NHSL3 NIM1K NIP7 NIPAL4 NKAP NKIRAS2 NKX2-1 NKX2-8 NKX6-1 NLE1 NLGN1 NLRC3
NLRP7 NME2 NME3 NMI NMNAT1 NMNAT2 NMRAL1 NMUR1 NOAZFP NOB1 NOCT NOL10 NOL6 NOL8 NOLC1 NOP2 NOPCHAP1 NOS2 NOSTRIN NPAT NPFF NPHP1 NPHP3 NPR2 NPRL3
NPSR1 NPTX1 NPTXR NPW NPY1R NR1H2 NR1H4 NR2C2AP NR5A1 NR5A2 NRAP NRCAM NRG3 NRIP3 NRXN2 NSD1 NSD2 NSMCE4A NSRP1 NSUN3 NSUN4 NSUN6 NSUN7 NT5C NT5DC3
NT5E NTN5 NTNG1 NTPCR NUAK2 NUB1 NUBPL NUDC NUDCD3 NUDT1 NUDT13 NUDT16 NUDT17 NUDT19 NUDT5 NUDT6 NUF2 NUFIP1 NUP107 NUP188 NUP54 NUP62 NUTF2 NXPE3 NXT1
OAS1 OASL OAT OAZ2 ODAD4 OGFOD3 OGG1 OIP5 OLFM3 OLIG1 OLR1 OMD ONECUT2 OPRK1 OR51E2 OR6P1 OR6V1 ORAI1 ORAI2 ORC5 ORC6 OSBP2 OSBPL10 OSBPL6 OSCAR
OSGEP OSGIN2 OSR2 OTC OTOS OTUD6B OTUD7B OTULIN OXNAD1 P2RX3 P2RX5 P2RX6 P2RY1 P2RY10 P2RY13 P2RY14 P3H1 P3H3 P4HA2 P4HTM PABIR2 PABPN1L PACC1 PACS1 PACSIN1
PAFAH1B3 PAG1 PAICS PAK1IP1 PAK3 PALB2 PAQR3 PAQR4 PAQR6 PARD6G PARP11 PARP12 PARP3 PARS2 PARVG PBDC1 PBX3 PBXIP1 PCDH1 PCDH7 PCED1A PCGF1 PCGF3 PCGF6 PCNP
PCSK2 PCSK4 PCSK9 PCYOX1L PDAP1 PDCD7 PDCL PDE10A PDE12 PDE1B PDE9A PDGFA PDGFB PDGFRL PDIA2 PDIA5 PDP2 PDPN PDSS1 PDYN PDZD11 PDZRN3 PEAR1 PEBP4 PEF1
PERM1 PEX13 PEX14 PEX2 PEX3 PEX6 PFDN2 PFDN6 PFKFB1 PFKFB4 PGAM2 PGAM5 PGAP3 PGAP6 PGD PGLYRP1 PGLYRP2 PGM3 PGP PGR PHC1 PHETA1 PHF1 PHF10 PHF13
PHF14 PHF23 PHF8 PHKA1 PHKB PHLDA2 PHLDB2 PHLPP2 PHTF1 PHYHD1 PHYHIP PHYKPL PI16 PIANP PIAS3 PIAS4 PIBF1 PICK1 PIEZO2 PIF1 PIGH PIGQ PIGR PIGV PIH1D1
PIK3R4 PIK3R5 PIR PITPNM2 PITRM1 PITX2 PITX3 PJA1 PKD1 PKDCC PKIB PKLR PKN3 PKNOX2 PKP1 PLA2G1B PLA2G3 PLA2G6 PLAA PLAAT3 PLAC8 PLAC9 PLAG1 PLAUR PLCD1
PLCD3 PLCG1 PLCG2 PLCH1 PLCH2 PLD1 PLD2 PLD4 PLD5 PLEK2 PLEKHA2 PLEKHG5 PLEKHM2 PLEKHO1 PLEKHS1 PLGRKT PLIN1 PLIN3 PLK1 PLOD3 PLP1 PLPP6 PLPP7 PLXNB3 PMEPA1
PML PMS1 PMS2 PNKP PNLIP PNO1 PNPLA8 PNPO PNPT1 POFUT1 POFUT2 POGLUT1 POGLUT3 POLB POLD2 POLDIP2 POLE3 POLG POLL POLR1A POLR1B POLR1E POLR1F POLR1H POLR2J
POLR3B POLR3C POLR3D POLR3E POLR3F POLR3GL POMT1 POP4 POSTN POU2AF1 POU3F4 POU6F1 POU6F2 PPEF1 PPFIBP2 PPIH PPIL1 PPIP5K1 PPL PPM1G PPM1M PPME1 PPP1R10 PPP1R12C PPP1R13L
PPP1R21 PPP1R26 PPP1R35 PPP1R3D PPP1R3G PPP1R8 PPP1R9B PPP2R2C PPP2R5B PPP2R5D PPP3R1 PPP5C PPP6R2 PRAP1 PRDM1 PRDM10 PRDM12 PRDM5 PRDM6 PRDX4 PRELID2 PRF1 PRICKLE2 PRICKLE3 PRIM1
PRIM2 PRKAB1 PRKAG2 PRKAR1B PRKCG PRKD2 PRKDC PRKG2 PRKRA PRMT7 PRMT9 PRND PROCR PRODH2 PROM1 PROM2 PRPF3 PRPF40B PRPS1 PRPSAP2 PRR15 PRR35 PRRC2B PRRT2 PRRX1
PRSS12 PRSS16 PRSS22 PRSS56 PRUNE2 PSMA2 PSMA5 PSMB7 PSMB9 PSMC2 PSMD14 PSMD6 PSMD9 PSMG4 PTCD2 PTCD3 PTCRA PTGES3 PTGFRN PTH2R PTK2B PTK7 PTOV1 PTPN18 PTPN23
PTPN7 PTPRJ PTPRO PTPRU PTRH2 PUS3 PUS7 PUS7L PVALB PWP1 PWWP3A PXDN PXYLP1 PYGB PYM1 PYROXD1 QPCTL QRFP QRFPR QRICH2 QRSL1 QSOX1 R3HCC1L RAB11FIP1 RAB11FIP3
RAB13 RAB25 RAB34 RABAC1 RABGGTA RABL6 RAC2 RACGAP1 RAD17 RAD51AP1 RAD51B RAD52 RAD54B RAD54L2 RADIL RAF1 RAI2 RALGPS2 RANGRF RAP1GDS1 RAPGEF5 RARA RARG RARS1 RASA3
RASEF RASGEF1A RASGRP3 RASSF10 RASSF2 RASSF4 RASSF6 RBBP9 RBFOX1 RBFOX2 RBM12B RBM15B RBM17 RBM19 RBM23 RBM27 RBM38 RBM41 RBM42 RBM45 RBM4B RBP1 RCAN2 RCC1L RCL1
RDH14 RDH16 RDH5 RECQL RECQL5 REEP1 REEP6 REL RELL1 RELN REM1 RERG RERGL REV1 RFC1 RFC4 RFC5 RFLNB RFTN1 RFWD3 RFX5 RGCC RGL3 RGP1 RGS1
RGS10 RGS17 RGS2 RHBDD3 RHBDF1 RHBDF2 RHCG RHNO1 RHOA RHOBTB3 RHOD RHOF RHOU RILP RILPL2 RIMBP2 RIMKLA RIMKLB RIMS1 RIMS2 RINL RINT1 RIPK1 RIPK3 RIPK4
RIPOR1 RITA1 RMC1 RMDN2 RMI1 RMND1 RNASEK RNF114 RNF121 RNF122 RNF123 RNF135 RNF138 RNF157 RNF167 RNF20 RNF214 RNF26 RNF7 RNLS RNPEPL1 ROBO2 ROBO4 RP1L1 RPA1
RPAP1 RPAP3 RPL21 RPL22 RPL26L1 RPL27 RPL27A RPL3 RPL35 RPL38 RPP25L RPP38 RPRD1A RPS11 RPS19 RPS23 RPS27A RPS27L RPS6KA1 RPS6KA6 RPTOR RPUSD3 RRAGD RRH RRM2
RRN3 RRP1B RRP9 RSAD2 RSPO3 RSRC1 RTCA RTF2 RTN4RL1 RTRAF RUBCNL RUFY3 RUFY4 RUNX1 RUSC2 RUVBL2 RWDD1 RWDD2A RWDD3 RXYLT1 S100A10 S100A2 S100PBP SAE1 SAG
SAMD5 SAMSN1 SAMTOR SARNP SART3 SASH3 SATB1 SBF1 SBNO2 SCAF1 SCAMP5 SCAND1 SCARA5 SCML2 SCN3A SCN4A SCN5A SCN7A SCNM1 SCNN1D SCNN1G SCO2 SCUBE1 SCUBE3 SCYL3
SDAD1 SDC1 SDC3 SDCCAG8 SDF2L1 SDHD SDR42E1 SDSL SEC61B SEC61G SELENOK SELENOM SELENOO SELL SELP SEMA3A SEMA3E SEMA3G SEMA4A SEMA4C SEMA4F SEMA4G SEMA7A SENP2 SENP7
SEPHS1 SEPTIN9 SERAC1 SERINC2 SERPINA3-2 SERPINB8 SERTAD1 SERTAD4 SESN2 SETD1B SETD6 SETDB1 SEZ6L SF3B6 SFI1 SFMBT1 SFRP2 SFSWAP SFTA2 SFXN3 SFXN5 SGF29 SGK2 SGMS2 SGO2
SGSM1 SGSM2 SGSM3 SGTB SH2B1 SH2D3C SH2D6 SH3BP5 SH3BP5L SH3GL2 SH3GL3 SH3KBP1 SHARPIN SHB SHE SHISAL1 SHOX2 SHPK SHPRH SHROOM2 SHROOM3 SIDT1 SIGLEC5 SIK1 SIRAL2
SIRT5 SIRT7 SIX2 SKIC3 SKOR2 SLA-DOA SLAIN1 SLAMF6 SLC10A2 SLC11A1 SLC12A7 SLC12A9 SLC13A4 SLC16A13 SLC18A2 SLC18B1 SLC22A15 SLC22A3 SLC22A6 SLC24A2 SLC25A20 SLC25A25 SLC25A32 SLC25A33 SLC25A37
SLC25A47 SLC25A53 SLC26A1 SLC26A5 SLC26A6 SLC27A3 SLC28A1 SLC28A2 SLC2A13 SLC30A8 SLC31A2 SLC34A2 SLC35A2 SLC35A3 SLC35B1 SLC35D1 SLC35E2 SLC35E4 SLC35F1 SLC35F3 SLC35F6 SLC35H1 SLC36A1 SLC36A4 SLC37A1
SLC38A10 SLC39A5 SLC41A2 SLC45A1 SLC45A2 SLC45A4 SLC46A3 SLC49A3 SLC4A1 SLC4A1AP SLC4A3 SLC52A2 SLC52A3 SLC5A1 SLC5A4 SLC60A2 SLC66A1 SLC66A2 SLC68A1 SLC6A12 SLC6A19 SLC75A1 SLC8B1 SLC9B1 SLCO1A2
SLCO5A1 SLIT2 SLITRK5 SLPI SLTM SLU7 SLX4 SMAD6 SMAD7 SMARCA4 SMARCD2 SMARCE1 SMC1A SMC2 SMC5 SMCO3 SMCP SMG5 SMG6 SMIM19 SMN1 SMPD1 SMPD2 SMPD3 SMTNL2
SMUG1 SMURF1 SMYD1 SMYD5 SNAP29 SNAP91 SNED1 SNORC SNRPA1 SNRPC SNRPD2 SNRPE SNTA1 SNUPN SNX10 SNX11 SNX16 SNX20 SNX25 SNX33 SOAT1 SOBP SOCS6 SOCS7 SOHLH1
SORBS3 SORCS1 SORCS2 SORCS3 SOST SOSTDC1 SOWAHB SOX11 SOX21 SOX9 SP110 SP6 SP7 SP9 SPAG16 SPAG5 SPATA13 SPATA18 SPATA20 SPATA3 SPATA6 SPC25 SPG21 SPICE1 SPINK4
SPINT1 SPNS1 SPOCK1 SPRED3 SPRTN SPRY3 SPRY4 SPRYD4 SPSB3 SPTB SRCIN1 SRGAP1 SRM SRP68 SRPK2 SRRD SRSF12 SRXN1 ssc-miR-139-5p ssc-miR-155-3p ssc-miR-19b ssc-miR-2366 ssc-miR-28-5p ssc-miR-30c-5p ssc-miR-365-3p
ssc-miR-769-3p SSRP1 SSTR1 SSTR2 SSU72 SSX2IP ST14 ST3GAL1 ST3GAL5 ST6GALNAC5 ST6GALNAC6 ST8SIA2 STAB1 STAG3 STAMBP STARD10 STARD13 STEAP1 STEAP3 STEAP4 STIM2 STING1 STIP1 STK10 STK16
STK25 STK26 STK40 STMN2 STOML2 STPG1 STRA8 STRADA STRIP1 STRIP2 STUB1 STX12 STX18 STX3 STX6 SUGCT SUGT1 SULF1 SULT4A1 SUMF1 SUMF2 SUN1 SUPT3H SUPT6H SUSD1
SUSD4 SUV39H1 SWT1 SYBU SYDE2 SYMPK SYN2 SYNC SYNDIG1L SYNGR3 SYNJ1 SYNJ2 SYNPO2L SYNRG SYT1 SYT11 SYT9 SYTL5 TAB1 TACO1 TAF10 TAF11 TAF12 TAF13 TAF1A
TAF1B TAF3 TAF4B TAF6L TAF8 TAFA3 TAMALIN TAMM41 TANGO2 TARBP2 TARS1 TASOR2 TATDN1 TATDN3 TBATA TBC1D1 TBC1D14 TBC1D16 TBC1D17 TBC1D22A TBC1D22B TBC1D2B TBC1D30 TBC1D31 TBC1D8
TBCB TBCCD1 TBCE TBK1 TBX15 TBX19 TCAP TCEAL4 TCERG1 TCF15 TCFL5 TCHHL1 TCHP TCP11L2 TCTN2 TCTN3 TDRD1 TELO2 TENM3 TENT4A TENT5B TESK2 TEX2 TEX9 TF-2
TFAP2A TFE3 TFEB TFF2 TFIP11 TFPI TFPT TFR2 TG TGDS TGFB1 TGM3 TGS1 THAP12 THAP4 THAP6 THAP7 THAP9 THBD THEMIS2 THG1L THNSL1 THOC6 THTPA THUMPD2
THUMPD3 THY1 TIAM1 TIFA TIGAR TIMM10B TIMM22 TIMM29 TIMM8B TINF2 TIPE3 TIPIN TKT TKTL2 TLCD3B TLE1 TLE2 TLE3 TLK2 TLL1 TLN2 TLNRD1 TLR9 TMA16 TMCC1
TMCC2 TMED3 TMED5 TMEM102 TMEM106A TMEM107 TMEM109 TMEM126B TMEM129 TMEM138 TMEM139 TMEM140 TMEM151B TMEM154 TMEM158 TMEM160 TMEM168 TMEM170B TMEM178A TMEM181 TMEM182 TMEM192 TMEM198 TMEM200A TMEM201
TMEM204 TMEM212 TMEM220 TMEM222 TMEM229B TMEM234 TMEM237 TMEM239 TMEM25 TMEM252 TMEM255B TMEM259 TMEM26 TMEM42 TMEM44 TMEM45B TMEM51 TMEM52B TMEM54 TMPRSS2 TMTC4 TMUB2 TNFAIP8 TNFRSF17 TNFRSF19
TNFSF12 TNFSF15 TNIP1 TNK2 TNPO2 TNS2 TNXB TOMM20L TOMM34 TOMM40 TOPORS TOR1AIP2 TOR2A TOR4A TP53 TP53BP2 TP53I13 TPPP TPRG1L TPT1 TPX2 TRABD TRAF5 TRAF7 TRAFD1
TRAPPC11 TRAPPC12 TRAPPC14 TRAPPC2B TRAT1 TREM1 TREX2 TRIB1 TRIM13 TRIM14 TRIM15 TRIM21 TRIM24 TRIM25 TRIM26 TRIM35 TRIM4 TRIM41 TRIM59 TRIM62 TRIM65 TRIM66 TRIM68 TRMT10B TRMT11
TRMT2B TRMT9B TRNAU1AP TRNT1 TRPC4 TRPM3 TRPV5 TSC2 TSEN2 TSFM TSPAN11 TSPAN12 TSPAN13 TSPAN2 TSPAN5 TSPAN6 TSPO TSPO2 TSR3 TSSK4 TST TSTD1 TSTD3 TTBK2 TTC21B
TTC23 TTC24 TTC27 TTC29 TTC39A TTC4 TTC5 TTC7A TTC8 TTC9 TTF1 TTF2 TTK TTL TTLL12 TTLL3 TTLL5 TTLL7 TTPAL TUB TUBA8 TUBB2B TUBE1 TUBGCP2 TUBGCP3
TUBGCP4 TUBGCP5 TUBGCP6 TUFT1 TUSC1 TXNDC17 TXNRD3 TYMS U2AF1L4 UBA7 UBASH3B UBE2B UBE2D4 UBE2G2 UBE2V1 UBOX5 UBQLN4 UBR7 UBTD1 UBTF UBXN2A UBXN8 UCK1 UCP2 UGGT2
ULK2 UNC119 UNC13B UNC13D UNC45A UNC5A UNC80 UNKL UPF2 UPK2 UPTI URB2 URM1 UROD USB1 USF2 USP11 USP13 USP21 USP28 USP35 USP36 USP47 USP5 USP53
USP54 USP6NL UTF1 UTP14A UTP18 UTP20 UTP25 UTP3 UTP6 UTS2 VAMP1 VANGL1 VANGL2 VARS2 VASH2 VAV3 VCF1 VDAC1 VDR VEGFD VENTX VGLL4 VILL VIPAS39 VIPR1
VIPR2 VMA22 VPS11 VPS18 VPS26C VPS33A VPS37D VPS4A VPS52 VRK1 VRK2 VRK3 VSTM2A VTI1B VWA1 VWA2 VWA5A VWA5B2 VWF WASHC1 WBP2 WDCP WDHD1 WDR25 WDR27
WDR3 WDR33 WDR37 WDR4 WDR45 WDR46 WDR6 WDR62 WDR72 WDR76 WDR77 WDR87 WDR91 WFDC3 WFDC5 WHAMM WIPF3 WIPI2 WNK2 WNT10B WNT2B WNT5B WNT7A WNT9B WRAP53
WRAP73 WRNIP1 XIRP2 XKR4 XPO4 XRCC1 XRCC3 XRCC6 XRRA1 XYLB XYLT1 YBX2 YEATS4 YKT6 YLPM1 YTHDC2 ZBTB1 ZBTB18 ZBTB2 ZBTB26 ZBTB35 ZBTB37 ZBTB8A ZC2HC1A ZC3H12B
ZC3H12C ZC3H4 ZC3H6 ZC3HC1 ZCCHC4 ZCRB1 ZDHHC14 ZDHHC15 ZDHHC18 ZDHHC2 ZDHHC23 ZDHHC7 ZEB1 ZER1 ZFAND4 ZFHX4 ZFP1 ZFP92 ZFYVE26 ZFYVE27 ZGPAT ZKSCAN4 ZMAT1 ZMAT3 ZMAT5
ZMYND10 ZNF142 ZNF143 ZNF146 ZNF174 ZNF18 ZNF182 ZNF184 ZNF2 ZNF23 ZNF239 ZNF25 ZNF250 ZNF26 ZNF268 ZNF276 ZNF277 ZNF283 ZNF287 ZNF335 ZNF34 ZNF346 ZNF354B ZNF365 ZNF366
ZNF385A ZNF395 ZNF423 ZNF428 ZNF438 ZNF449 ZNF45 ZNF451 ZNF467 ZNF48 ZNF511 ZNF512 ZNF514 ZNF516 ZNF521 ZNF541 ZNF582 ZNF583 ZNF606 ZNF613 ZNF622 ZNF624 ZNF629 ZNF641 ZNF648
ZNF655 ZNF662 ZNF671 ZNF674 ZNF684 ZNF687 ZNF689 ZNF7 ZNF70 ZNF703 ZNF711 ZNF740 ZNF76 ZNF777 ZNF787 ZNF789 ZNF79 ZNF792 ZNF81 ZNF830 ZNF831 ZNF839 ZNG1 ZNHIT6 ZPLD1
ZRANB3 ZSCAN12 ZSWIM5 ZSWIM8 ZUP1 ZW10 ZWILCH

Genes annotated directly: confidence 1, Array (4223):
RBL1 NDUFB4 LOC102159861 VAMP4 TBC1D23 ERC1 SPO11 SRP9 LRTM2 SECISBP2 ARL1 SLC25A13 EGFL8 MNAT1 GPCPD1 MAML3 A1CF MRPS15 ARFGEF1 LOC100522569 GNB2 EDF1 DENND5A ETFA PAPPA
SVEP1 LOC100624131 SKIC2 LONP2 CDK16 SGCD SETD3 APAF1 ALPL BCL11B GOLGB1 REXO2 UBL5 AGK PTPRA DPYSL2 C7orf25 ITGB6 SGCA NOC3L HSPA13 NFX1 GBF1 JPT2 KIF13B
HEBP1 SLC17A5 TBC1D5 SEC23B RB1 TMEM63B SLC25A21 MPDU1 THNSL2 MAT2B SLC25A16 SCRN3 SLC41A1 PIK3C2B FGL2 MYBL2 CCL21 CHST3 TRAM2 ORAI3 FAM53B F1RNZ2_PIG BRPF1 MRE11 BANK1
CHM ANK2 CARNMT1 UGCG RBPMS CNIH1 GPR39 GRK3 CEP43 BACH1 DNMT3B RIOK3 FDFT1 TMTC2 FUOM ARID4A ANAPC13 AHR TBC1D12 ZNF281 TOX4 HSDL2 SEMA3D AGAP1 RELT
FARSB THOC7 FGFR1 RAB30 DLAT LOC100154179 DMTF1 LOC100155572 SMG7 EXPH5 VSIR CHD4 ASPH MYO10 ENTPD5 VEZF1 SETD5 TXNRD2 GRAMD1C GREM1 PGM5 DPP6 SRSF7 ANKLE2 LCORL
TRA2B MED12 SNX7 TBXAS1 NMT1 RNF111 ADAMTSL3 DHX16 ABHD12 UACA ANKRD27 ZBTB39 CLEC14A VAPA ITGB5 SLC8A2 DIPK1A NCL TET1 TBL2 ROCK1 AGPAT4 EMC2 TAL1 GTF3C6
PLK4 FILIP1L DIXDC1 ST8SIA1 TMEM41B CD84 MOSPD2 FCHO2 DKK2 LACC1 TRAK1 GSTA1 RBM22 ARPC5 LOC100622590 ZSCAN29 CDC26 TFAM NCEH1 GPHN RIC8B SRSF4 NPHS2 NIPAL3 LRRN4
MST1R NDUFAF3 DXO PLA2R1 MGP MRPS26 NR4A3 CAPZA2 NIPSNAP3A ELP2 CD99L2 SGPP2 RTL1 SPATA17 TADA1 ALDH1L1 HNRNPAB CDK5RAP3 HS2ST1 ERLEC1 GP1BB PRPS2 USF3 ACLY ACSS1
REXO5 DPCD SMAD2 NUBP1 SCARB1 LOX EAF2 AHNAK CCDC88C ELMOD2 KTN1 FAH ACER2 ENO1 BCL6 GPR183 MARK4 MIR107 NQO2 STK35 MYNN CASP9 TP23 SRD5A1 IFT172
WSB2 ZZZ3 ELOB PTGIS DEDD SLC1A5 SPINT2 C1orf198 JMY ANGPTL2 GTF2IRD1 CERS2 KCNU1 CDC7 CD55 PRSS23 RPA3 CCT5 PCDH17 WDR48 GMNN PHRF1 GATA3 DNAJC13 CDKN2B
KCTD3 TSTD2 HOXD10 SREK1IP1 SERTAD2 MTMR7 LOC100515643 COX15 CXCL11 NAALADL2 PUS10 NTN1 BRIX1 SLC25A44 SCNN1A TM4SF1 SPG7 LOC100736566 UBALD1 CEP95 PCGF5 MTERF3 ATP7A ALKBH5 SCN8A
ALDH2 DHX15 C2 TRIP11 TRIT1 OGN HSPB6 PREB VTN PCGF2 INO80D ANAPC7 RAMP2 SCAF4 PCBP4 ENAH SEC11C ANKRD13A PTPN21 DLGAP2 LPGAT1 SUSD3 SEC24C FUNDC2 LOC110257159
SOX17 NR2C2 BPNT1 NHEJ1 NEMF SLC4A11 LATS1 BTG1 ODF2L STAG1 LDHD CRAMP1 RANBP1 CSNK2A2 AVEN ARHGAP31 KMT2C CTTNBP2NL ZNRF3 FMO5 STARD8 TRPV4 COL11A2 DCP1A BACE2
TTR BCKDK PJA2 DYNLT1 LARP4 DOP1A NBN SNX13 ENTPD7 CHMP3 HMOX1 UBTD2 LOC100127131 ALPK1 NCK1 SSH1 EEF1AKMT3 TSC22D2 NCALD NDUFA5 SERPINH1 IL17D CDKN2A TMX1 TMEM170A
PANK4 ssc-miR-199b-5p TUFM MYCBP2 RPS5 CKB UBALD2 PCNX1 MESP2 KCTD5 RNF170 TDP2 PTPRS ACADL PARG SCYL2 TCF21 PHTF2 A0A5G2QG23_PIG LOC100517129 ANKRD50 ZNF827 UBE2Z RBBP7 ARHGAP32
ING2 SHQ1 SLC45A3 CAPN5 RUVBL1 MINPP1 AARS1 PTPRK TMC7 CHMP4B HK1 C12orf4 GARRE1 PLEKHA6 CYB561 OCRL SMARCC2 ATN1 SLC38A5 KANSL3 DLL1 TTC22 NHERF2 TRAF3IP2 ODR4
BCL9L MIOS C1QTNF2 CYRIA ANK3 MORC2 MRPL49 FAXDC2 RCBTB2 VPS41 TGFBR1 AK2 MRPL52 RPL12 GORASP2 DENND1A TADA2A STXBP5 ROGDI LOC110259080 TMEM135 PREP HSPA14 WDR55 FARP1
MRPS35 H2AW OGDH IFNGR1 NECTIN3 WT1 SNX3 C8orf82 PER1 CENPI PHETA2 TRMT13 CSTF1 GULP1 LOC102165849 UBE2H RHOQ TNPO1 PANK2 TSPYL2 GCLM SNX27 SELENON PEDS1 MARCHF5
FCHSD2 DUSP12 CHSY1 PTPN1 NIBAN1 UBXN2B DOCK5 SYPL1 FCN2 MIR7-2 ATP6V0D1 TERF2IP AAMP TBC1D15 SKAP2 SKIL PLXNC1 PRLR CPE EYA3 EVI5 SMYD2 SMARCAD1 MIF HGSNAT
LOC100157018 MAPKAPK2 MAPKAPK3 IKZF3 BTAF1 MARCHF6 DNAJB2 DCAF17 ARL2 KCNJ2 ZNF572 LIMK2 ANKRD49 MAGED1 MPPE1 PRNP FUCA1 VPS37A ANKRD44 RNF224 COX4I1 TRIAP1 ACVR2B DPYS TRMT112
NEK9 PTBP2 RTL6 RCOR1 SUCO FCF1 RXRB YIPF1 HS6ST1 VPS8 WIPF1 SEC61A2 POC1B ATL2 PARVA NEK4 RILPL1 CLDN8 ALDH1B1 ARHGEF6 IDH3B TPRA1 ST6GAL1 TM9SF4 PIP4K2C
GDI2 PSME4 ZDHHC9 BMS1 KLHL13 RPRD1B WWP2 STAM2 MTF2 ATP23 DNAJB4 USP30 ADGRF5 PRKCQ DISP1 TLK1 AIG1 XPR1 GOLGA4 TMEM41A SCFD1 WASF3 MLXIP SORL1 BCKDHB
WRN PPP2R2A C6orf89 COL18A1 FAR1 STBD1 PPP1R12B SPPL3 ACTG2 MAP2K4 MX1 RPS6KC1 PPP1R15B EED UGGT1 MIR192 MRPL1 TRIM27 ZRANB2 GART SUPT20H TDRD3 ZCCHC14 LSM6 FIP1L1
SNX29 KCNK1 RHOH SRCAP CNOT9 PFAS PARP2 SGK3 AOPEP UHRF2 PPP6C A0A286ZS34_PIG SSH3 RHBDD1 GABBR1 AREL1 SKA2 COX7C ACOX2 I3LKY7_PIG NPPC CEP295 NCOA4 METAP1 CCDC39
SFXN2 ME3 CDK18 UPB1 DENR ZDHHC20 EEF1D TSPAN33 CCDC97 PPIB PCYT1A TMEFF2 RIC1 IFT22 CACNG8 SCAF8 MORN4 ACTR3B SLC9A4 GSR POFUT4 COPZ2 FBXO32 RANBP3 NUP153
CHST10 PLAGL1 ZMPSTE24 NABP2 GALNS KLF13 LOC100623255 EVC PUM1 PREX2 FBXO17 LRP12 NLRC5 COPG2 MGAT4A MARCKS USP12 AGO2 RERE ATP6V1E1 SCRN1 ORMDL3 MTMR9 YBX1 AQP3
RYR2 NRBP1 ATG5 NTRK3 FAM204A OTUD5 RBKS RBM18 RPL13A HDGF TRARG1 CCT4 RELCH EPC1 INTS6L CRBN SRP54 GADD45B LOC100513889 A0A5G2QED1_PIG PAN2 CASC3 LRCH4 MAGI3 IKZF4
TMEM243 JCAD ATP6V1H ARIH2 NRROS TRDMT1 HAUS6 SRSF6 MORC3 A0A5G2QKX6_PIG PHLDA1 CAMKK2 SIK3 CDK6 CD36 EAPP SLC9A8 IGSF11 MYCT1 IP6K1 USF1 CYP2D6 ATG9A LAS1L NR2C1
MAP1B GGA2 LOC100624136 SLC39A14 ATP10B LARP4B ANKRD34C CREB5 CHMP4C HIVEP2 TLCD3A IFT57 RBM48 NPEPPS LOC100154128 ACOT9 TCP1 TMOD3 WDR31 MEA1 LMO3 SYNGAP1 ASB3 HSF4 NAMPT
TMEM260 MAD2L1BP PIPOX CRYAB ZDHHC16 SNX5 LOC100520042 SLC25A28 CCDC14 SPAG9 MGRN1 DBP RYBP RPP30 TRMT6 OR4K2 UFSP2 SFMBT2 TMEM175 FIGN APOA4 SUCLG2 GSPT1 FAM168A RABEP1
RPL32 ELP3 TBC1D8B CYTH2 PSMD1 BDP1 FGFR1OP2 IRF9 DELE1 ACADM TMUB1 LIAS DIP2B PCIF1 MUC4 ELMOD1 CENPK PIP4K2B EHD1 TENT5C MIR370 SSBP4 DIAPH2 SUPT7L PSMC6
FCGR2B OSBPL1A SLC2A3 ITIH5 TAPBPL RIT1 UGDH ATXN1L ZC3H13 CNOT8 LRRFIP1 ILK UNC50 TEC PEX11A HCFC2 PARK7 INPP5A ELP1 PRRX2 SUDS3 BABAM1 COQ5 USP1 INTS8
ATF7 SLC50A1 RCC2 KCNIP2 PIP5KL1 HNF4A SF3A1 PDK2 TOR3A PELI2 NPR1 CALCOCO2 NKG7 SPAG1 NASP GORASP1 ANXA5 B3GALNT2 GALK2 KCTD9 ADD1 KDR ESCO1 CCDC148 UBA6
KCNJ3 RBM5 PPARD UBE2N MIS18BP1 PARL ZBTB7C GZMB ZFYVE1 SH2B3 TPMT EPHA5 KLHL18 PLA2G7 SEPTIN11 ARID4B TP53BP1 AP2M1 SLC16A9 MIR935 TXNDC12 GTF3C3 HDAC5 H2AC21 NHLRC2
ETFRF1 WDR47 FAT3 HNRNPH3 LTA GGACT PARP8 C12orf29 LRRC47 PGM1 ASAP2 F10 FAM13A VCPIP1 NLN UROS DECR2 CLNS1A ZBTB43 ERH KIF21A ANKRD46 EIF2S1 SEMA6A SH3BGRL
EXT1 LOC100521688 WDR35 GPAT3 SALL2 NUP35 PDZK1IP1 ACVR1B S100A6 PAPOLG WDR43 FBXO22 HOXD4 CD83 NUP50 I3LLG5_PIG ZNF706 GTPBP10 STX7 CPXM2 ATP2B4 ECE1 LAMTOR3 FKBP4 MAP4K4
RIC3 PON2 PXDC1 IFT88 CREBZF OGFRL1 PRELID3B LIMCH1 CYP3A22 TTBK1 ZNF318 ADGRA3 SENP3 COQ10B TRIO OR51E1 NUP214 MTIF2 EPDR1 ITSN1 PRM1 APOD ST3GAL3 RANBP10 UMPS
FAM13C CD3G MYEF2 XK C2orf76 UTP11 SUSD6 PPWD1 CLDN5 OBSL1 FGR ZFYVE9 DLST METTL9 ARFIP1 SPI1 NAPG CDA NIPSNAP1 CNOT11 TMEM185A ABCB1 HOXA9 APH1A RAB11FIP5
CSRNP3 RALB CIAO2B PCSK7 THBS2 BCLAF3 PCSK6 ABI2 ACIN1 DLD FAM199X EVI2B PHEX ANGEL1 PIP5K1A IGF2BP2 ZBTB7A ST6GALNAC2 RBM14 ARMCX3 HS1BP3 POGK RPS7 SRSF10 CNTLN
NR1D1 BOD1L1 BASP1 CDYL PAEP PCDH9 OMA1 CDC42EP3 CASQ2 TMEM70 SNAPC1 GPATCH2 SPOP NTAQ1 PPP6R3 KIAA1549 DNAJB5 SLC35E3 EPB41L3 SCCPDH MIR130B DDIT4L TIMCC ELF2 DPY19L3
RASGRP1 HADHB SNX18 CST3 CCT8 TMEM98 MCAT ATP5MG TSC1 ITM2A NAPA SET GPR107 LOC100154979 ND6 SCAPER LRRC41 ALMS1 GIGYF2 ENPP5 SLC29A1 NPL MBTD1 MNDA GALNT10
ISG15 C5orf24 BROX SLC14A2 HDAC9 KIF21B SLC25A15 KLHL5 PHKA2 ADGRG6 TNFRSF1A NR3C1 POLD3 PI15 LMF1 LOC100154757 AGA ZFC3H1 ASTE1 RPS8 KCND2 ZBTB6 AQP6 ZFP30 FOXN4
KCNN3 VHL SRPRB APPBP2 GOPC PCBD1 NR2F1 GCLC SLIT3 MIEN1 ALG5 NKRF RPL7 ANAPC10 PDS5B STAU1 TXNDC5 SLC44A3 MARF1 CLUH RHOJ AHNAK2 LAMTOR4 PLEC RASAL2
